Gene list: response to caffeine
Species: Homo sapiens
Database: Harmonizome dataset GO Biological Process Annotations 2025
Description: Any process that results in a change in state or activity of a cell or an organism (in terms of movement, secretion, enzyme production, gene expression, etc.) as a result of a caffeine stimulus. Caffeine is an alkaloid found in numerous plant species, where it acts as a natural pesticide that paralyzes and kills certain insects feeding upon them. (Gene Ontology, GO_0031000)
Link: http://amigo.geneontology.org/amigo/term/GO:0031000
Set type: biological process
Association: gene-biological process associations from curated gene annotations
Measurement: association by literature curation

Genes (7):
CACNA1S, RYR1, GSTM2, CASQ2, RYR2, SLC8A1, RYR3
